Organism: Homo sapiens
Source: Enrichr library GO Biological Process 2026
Set type: genes annotated to a Gene Ontology biological process
Resource: http://www.geneontology.org/

Genes (18):
C2CD5, BRAF, AZIN2, PTPRM, ACSL5, CA2, GH1, PIM1, ZDHHC7, NR4A3, AZIN1, SLC26A6, CLIP3, C3, ANO6, ARL6IP1, P2RX7, ACSL1

Gene set: Positive Regulation of Transmembrane Transport (GO:0034764)
